tumor necrosis factor receptor superfamily binding
Sus scrofa, Gene Ontology annotations

Binding to a member of the tumor necrosis factor receptor superfamily.

Identifier: GO:0032813
Synonyms: TNF receptor superfamily binding
Parent terms: is a cytokine receptor binding
Child terms with annotated genes: death receptor binding (4); tumor necrosis factor receptor binding (24); CD40 receptor binding (2)
Aspect: molecular function
Evidence codes: IBA biological aspect of ancestor; IEA electronic annotation

Genes annotated directly (5):
- ADAM8 (ADAM metallopeptidase domain 8): enables, IEA
- TNFSF11 (TNF superfamily member 11): enables, IEA
- TNFSF18 (TNF superfamily member 18): enables, IEA; IBA
- TNFSF9 (TNF superfamily member 9): enables, IEA; IBA
- TRAF2 (TNF receptor associated factor 2): enables, IEA

Further genes annotated to more specific terms (24):
- TNF (tumor necrosis factor)
- BABAM2 (BRISC and BRCA1 A complex member 2)
- FASLG (Fas ligand)
- TNFSF14 (TNF superfamily member 14)
- CD40LG (CD40 ligand)
- DAB2IP (DAB2 interacting protein)
- TNFSF12 (TNF superfamily member 12)
- RIPK1 (receptor interacting serine/threonine kinase 1)
- CD70 (CD70 molecule)
- FEM1B (fem-1 homolog B)
- TNFSF13B (TNF superfamily member 13b)
- LTA (lymphotoxin alpha)
- TRAF6 (TNF receptor associated factor 6)
- TNFSF13 (TNF superfamily member 13)
- BEX3 (brain expressed X-linked 3)
- TRAF1 (TNF receptor associated factor 1)
- TNFSF4 (TNF superfamily member 4)
- TRAF3 (TNF receptor associated factor 3)
- TRAF4 (TNF receptor associated factor 4)
- LTB (lymphotoxin beta)
- EDA (ectodysplasin A)
- TNFSF15 (TNF superfamily member 15)
- TRAF5 (TNF receptor associated factor 5)
- TNFSF8 (TNF superfamily member 8)
